hemochromatosis type 3
Homo sapiens, Rat Genome Database disease ontology annotations

A hemochromatosis that has material basis in homozygous or compound heterozygous mutation in the TFR2 gene on chromosome 7q22.

Identifier: DOID:0111030
Synonyms: Hemochromatosis due to defect in transferrin receptor 2; hereditary hemochromatosis type 3; HFE3; TFR2-RELATED CONDITION; TFR2-related hemochromatosis
Parent terms: is a hemochromatosis
Evidence codes: EXP inferred from experiment; IAGP association of genotype and phenotype; ISO sequence orthology; ISS sequence or structural similarity

Genes annotated directly (1):
- TFR2 (transferrin receptor 2): EXP from CTD; IAGP from ClinVar; IAGP from OMIM; 25 more
